Curated Gene Ontology annotations of one organism
Evidence codes: ISS sequence or structural similarity

extracellular region (cellular component, GO:0005576)
- ASIP (Agouti-signaling protein): located in, ISS

plasma membrane (cellular component, GO:0005886)
- MC1R (Melanocyte-stimulating hormone receptor): located in, ISS

receptor antagonist activity (molecular function, GO:0048019)
- ASIP: enables, ISS

type 1 melanocortin receptor binding (molecular function, GO:0070996)
- ASIP: enables, ISS

melanin biosynthetic process (biological process, GO:0042438)
- ASIP: involved in, ISS

negative regulation of adenylate cyclase-activating G protein-coupled receptor signaling pathway (biological process, GO:0106072)
- ASIP: involved in, ISS

Organism: Cercopithecus mitis
